# establishment of protein localization to endoplasmic reticulum membrane

Organism: Danio rerio
Source: Gene Ontology annotations
Aspect: biological process
Evidence codes: IBA biological aspect of ancestor

The directed movement of a protein to a specific location in the endoplasmic reticulum membrane.

Genes annotated directly (1):
- rab3gap2 (RAB3 GTPase activating protein subunit 2 (non-catalytic)): involved in, IBA

Identifier: GO:0097051
Synonyms: establishment of protein localisation in endoplasmic reticulum membrane; establishment of protein localization in endoplasmic reticulum membrane
Parent terms: is a establishment of protein localization to endoplasmic reticulum; is a establishment of protein localization to membrane
